Organism: Candida albicans SC5314
Source: Gene Ontology annotations
Aspect: cellular component
Evidence codes: IBA biological aspect of ancestor; IDA direct assay; IEA electronic annotation

Genes annotated directly (4):
- ASE1 (Ase1p): is active in, IBA
- CAALFM_C107360WA (uncharacterized protein): is active in, IBA
- DAD2 (Dad2p): is active in, IBA
- KIP3 (tubulin-dependent ATPase): located in, IDA PMID:26354423 | is active in, IBA

Genes annotated directly: located in, IEA (12):
CLB2 CDC5 CDC28 BMH1 CDC48 CAALFM_C702780WA RPN8 CAALFM_C102240WA CDC14 CAALFM_C205270WA IPL1 CAALFM_C111250WA

GO term: mitotic spindle midzone
The area in the center of the anaphase spindle consisting of microtubules, microtubule bundling factors and kinesin motors where the spindle microtubules from opposite poles overlap in an antiparallel manner.
Identifier: GO:1990023
Parent terms: is a spindle midzone; part of mitotic spindle
